Gene list: zmym2
Species: Homo sapiens
Database: Harmonizome dataset GeneRIF Biological Term Annotations
Description: zinc finger, MYM-type 2. The protein encoded by this gene is a zinc finger protein that may act as a transcription factor. The encoded protein may be part of a BHC histone deacetylase complex. Translocation of this gene with the fibroblast growth factor receptor-1 gene (FGFR1) results in a fusion gene, which may be a cause of stem cell leukemia lymphoma syndrome (SCLL). Several transcript variants encoding the same protein have been found for this gene. [provided by RefSeq, Jul 2010] (NCBI Entrez Gene Database, 7750)
Set type: biological term
Association: gene-biological term associations from literature-supported statements describing functions of genes
Measurement: association by literature curation

Genes (2):
FGFR1, ZMYM2
